Organism: Xenopus tropicalis
Source: Gene Ontology annotations
Aspect: biological process
Evidence codes: IBA biological aspect of ancestor

Genes annotated directly: involved in, IBA (8):
myo1d, wipf1, myo1a, myo6, myo9b, myo1c, LOC101733172, myo1h

Further genes annotated to more specific terms (15):
actc1, kcne1, LOC100485637, LOC100496654, scn1a, scn1b, scn2a, scn2b, scn3a, scn3b, scn4a, scn4b, scn5a, scn8a, snta1

GO term: actin filament-based movement
Movement of organelles or other particles along actin filaments, or sliding of actin filaments past each other, mediated by motor proteins.
Identifier: GO:0030048
Parent terms: is a actin filament-based process
Child terms with annotated genes: actin-mediated cell contraction (15)
